Relations of Homo sapiens PSMD2 in curated interaction databases, through Pathway Commons

PSMD2 interacts with AAR2 (BioGRID) [PMID 28515276]; AARSD1 (IntAct) [PMID 25036637]; ABCC1 (BioGRID) [PMID 26344197]; ABRAXAS2 (IntAct) [PMID 19214193]; ACACA (BioGRID) [PMID 26344197, 35831314]; ADRA2A (IntAct) [PMID 25036637]; ADRB2 (BioGRID) [PMID 23798571]; ADRM1 (IntAct/BioGRID/HPRD) [PMID 16990800, 22863883, 26186194, 26344197, 27114451, 28514442 and 2 more]; AGR2 (BioGRID) [PMID 30575818]; AHSA1 (BioGRID) [PMID 26693507]; AIFM1 (BioGRID) [PMID 33961781]; AIMP2 (BioGRID) [PMID 31792442, 35546148]; AKIRIN2 (BioGRID) [PMID 34711951]; AMBRA1 (BioGRID) [PMID 25499913]; ANG (IntAct) [PMID 28777577]; ANLN (BioGRID) [PMID 31586073]; AP2B1 (BioGRID) [PMID 34079125]; AP3D1 (IntAct) [PMID 25036637]; APEH (BioGRID) [PMID 35831314]; AR (BioGRID) [PMID 32814769]; ARFGEF2 (BioGRID) [PMID 35271311]; ARHGAP24 (BioGRID) [PMID 36168627]; ARMC5 (BioGRID) [PMID 35687106]; ARNT (BioGRID) [PMID 27684187]; ASB11 (BioGRID) [PMID 24337577].
PSMD2 interacts with ASPN (BioGRID) [PMID 31136974]; ATF2 (IntAct) [PMID 22304920]; ATG16L1 (BioGRID) [PMID 37689310]; ATG4C (IntAct/BioGRID) [PMID 20562859]; ATG7 (BioGRID) [PMID 35831314]; ATP13A1 (BioGRID) [PMID 35271311]; ATP1A1 (BioGRID) [PMID 35681168]; ATXN3 (BioGRID) [PMID 30455355]; ATXN7 (BioGRID) [PMID 11734547]; AURKB (BioGRID) [PMID 31586073]; AXIN1 (IntAct) [PMID 22682247]; BABAM1 (IntAct) [PMID 19214193]; BAG1 (IntAct/BioGRID) [PMID 25036637, 25416956, 32296183, 33961781, 34428256]; BAG2 (IntAct) [PMID 25036637]; BAG3 (IntAct/BioGRID) [PMID 23824909, 25036637]; BAG5 (IntAct/BioGRID) [PMID 25036637, 32850835]; BAP1 (IntAct/BioGRID) [PMID 27705803, 35446349]; BCAR3 (IntAct) [PMID 17353931]; BMAL1 (BioGRID) [PMID 29871923]; BMI1 (IntAct) [PMID 34316702]; BRCA1 (BioGRID) [PMID 26831064]; BRD4 (BioGRID) [PMID 36577875]; BTF3 (BioGRID) [PMID 33644029]; C9orf78 (BioGRID) [PMID 35241646]; CAD (BioGRID) [PMID 26344197, 35831314].
PSMD2 interacts with CALM1 (BioGRID) [PMID 15840729]; CALM2 (BioGRID) [PMID 15840729]; CALM3 (BioGRID) [PMID 15840729]; CALR (IntAct) [PMID 32814053]; CCAR2 (BioGRID) [PMID 35831314]; CCDC74B (IntAct/BioGRID) [PMID 26186194, 28514442, 33961781]; CCDC8 (BioGRID) [PMID 24711643]; CCDC92 (IntAct/BioGRID) [PMID 26186194, 28514442, 33961781]; CCNF (BioGRID) [PMID 33729478, 36114006]; CCT2 (BioGRID) [PMID 23190606]; CDC34 (BioGRID) [PMID 29564676]; CDC5L (IntAct/BioGRID) [PMID 20467437]; CDC73 (BioGRID) [PMID 27462432]; CDK2 (BioGRID) [PMID 21319273]; CDK9 (IntAct) [PMID 25036637]; CDKN1A (BioGRID) [PMID 18086887, 29777785]; CDKN1B (BioGRID) [PMID 29777785]; CEP63 (IntAct) [PMID 35709258]; CFLAR (IntAct) [PMID 25036637]; CFTR (IntAct/BioGRID) [PMID 17110338, 29924966, 31324722, 36012204]; CHMP4B (BioGRID) [PMID 31586073]; CIT (BioGRID) [PMID 31586073]; CLCN2 (IntAct) [PMID 25036637]; CNR2 (IntAct) [PMID 25036637]; COPB1 (BioGRID) [PMID 26344197].
PSMD2 interacts with COPE (BioGRID) [PMID 27684187]; COPS2 (IntAct) [PMID 19214193]; COPS3 (IntAct) [PMID 19214193]; COPS4 (IntAct) [PMID 19214193]; COPS5 (IntAct) [PMID 19214193]; COPS6 (IntAct) [PMID 19214193]; COPS7A (IntAct) [PMID 19214193]; COPS8 (IntAct) [PMID 19214193]; CPLX1 (BioGRID) [PMID 22939629]; CPSF6 (BioGRID) [PMID 35831314]; CRY2 (BioGRID) [PMID 25756610]; CSAG2 (IntAct) [PMID 32761762]; CSAG3 (IntAct) [PMID 32761762]; CSNK1E (IntAct) [PMID 25036637]; CUL3 (IntAct/BioGRID) [PMID 21145461, 35563538]; CUL7 (BioGRID) [PMID 24711643]; CYFIP1 (IntAct) [PMID 25036637]; CYFIP2 (BioGRID) [PMID 35831314]; CYLD (BioGRID) [PMID 27591049]; DCLRE1B (HPRD) [PMID 16990800]; DDB1 (IntAct) [PMID 19214193]; DDI1 (BioGRID) [PMID 27114451]; DDI2 (BioGRID) [PMID 27114451]; DDRGK1 (BioGRID) [PMID 32807901]; DERL1 (BioGRID) [PMID 28137758].
PSMD2 interacts with DHRS9 (HPRD) [PMID 16990800]; DIABLO (BioGRID) [PMID 35831314]; DIRAS2 (BioGRID) [PMID 35173535]; DIRAS3 (BioGRID) [PMID 34079125]; DISC1 (IntAct) [PMID 31413325]; DLD (IntAct/BioGRID) [PMID 29128334]; DLST (IntAct) [PMID 32814053]; DNAJB2 (IntAct) [PMID 25036637]; DNAJB6 (IntAct) [PMID 25036637]; DNAJC7 (IntAct) [PMID 25036637]; DNM1L (IntAct/BioGRID) [PMID 29128334]; DNM3 (IntAct) [PMID 25036637]; DSCAM (IntAct) [PMID 35914814]; DSCR9 (IntAct) [PMID 35914814]; DUSP15 (IntAct/BioGRID) [PMID 28330616]; DUSP3 (BioGRID) [PMID 28675297]; ECD (BioGRID) [PMID 22939629]; ECPAS (BioGRID) [PMID 35271311]; EFTUD2 (BioGRID) [PMID 28515276]; EGFR (BioGRID) [PMID 23956138]; EGLN3 (BioGRID) [PMID 26972000]; EGR1 (IntAct/BioGRID) [PMID 26496610]; EIF2AK4 (IntAct) [PMID 25036637]; EIF4E (BioGRID) [PMID 35831314]; EIF4G1 (BioGRID) [PMID 35831314].
PSMD2 interacts with EIPR1 (IntAct) [PMID 25036637]; ELOC (HPRD) [PMID 16990800]; EP300 (BioGRID) [PMID 33742100]; EPRS1 (BioGRID) [PMID 26344197]; ERBB2 (IntAct) [PMID 25036637]; ERLIN2 (BioGRID) [PMID 17502376]; ESR1 (IntAct) [PMID 25604459]; ESR2 (IntAct/BioGRID) [PMID 25604459, 29509190]; ETF1 (IntAct) [PMID 25036637]; EVI5 (BioGRID) [PMID 33961781]; EZH2 (BioGRID) [PMID 36517590]; F2 (BIND); FAF2 (BioGRID) [PMID 22238364]; FANCD2 (BioGRID) [PMID 31180492]; FARSA (IntAct) [PMID 25036637]; FBXO25 (BioGRID) [PMID 20473970]; FBXO43 (BioGRID) [PMID 34645483]; FGD5 (BioGRID) [PMID 33762435]; FKBP8 (IntAct/BioGRID) [PMID 17573772, 19546213, 25036637]; FNDC3A (BioGRID) [PMID 32963011]; FOXA1 (BioGRID) [PMID 27926873]; FZR1 (BioGRID) [PMID 33306668]; G3BP1 (BioGRID) [PMID 26777405]; GAPVD1 (BioGRID) [PMID 35831314]; GCC2 (BioGRID) [PMID 35271311].
PSMD2 interacts with GCGR (IntAct) [PMID 25036637]; GET4 (IntAct) [PMID 25036637]; GFPT1 (BioGRID) [PMID 26344197]; GJA1 (BioGRID) [PMID 24256120]; GJA5 (BioGRID) [PMID 25583071]; GJB2 (IntAct/BioGRID) [PMID 26496610]; GJC1 (BioGRID) [PMID 25583071]; GNA15 (IntAct) [PMID 25036637]; GNAZ (IntAct) [PMID 25036637]; GNB1 (IntAct) [PMID 25036637]; GNB2 (IntAct) [PMID 25036637]; GNB5 (IntAct) [PMID 25036637]; GNS (BioGRID) [PMID 35831314]; GOLGA4 (BioGRID) [PMID 35831314]; GORASP2 (IntAct) [PMID 32814053]; GRK5 (BioGRID) [PMID 22952844]; GRWD1 (BioGRID) [PMID 29991511]; GSK3B (BioGRID) [PMID 30711629]; GTF2IRD2 (IntAct) [PMID 25036637]; GTF3C5 (IntAct) [PMID 25036637]; HAX1 (IntAct) [PMID 25036637]; HDAC1 (BioGRID) [PMID 35831314]; HDAC4 (BioGRID) [PMID 27684187]; HDAC5 (BioGRID) [PMID 21081666]; HDAC6 (IntAct/BioGRID) [PMID 25036637, 35676659].
PSMD2 interacts with HECTD1 (BioGRID) [PMID 33711283]; HERC2 (BioGRID) [PMID 33961781]; HERC3 (BioGRID) [PMID 26476452]; HERPUD1 (BioGRID) [PMID 21149444]; HEXIM1 (BioGRID) [PMID 29845934]; HLA-A (BioGRID) [PMID 21245296]; HLA-B (IntAct) [PMID 17353931]; HMGB1 (BioGRID) [PMID 35831314]; HMOX1 (BioGRID/HPRD) [PMID 18544348]; HSF1 (BioGRID) [PMID 36339263]; HSP90B1 (BioGRID) [PMID 35831314]; HSPA1A (BioGRID) [PMID 32687490]; HSPA1B (BioGRID) [PMID 32687490]; HSPA2 (IntAct) [PMID 25036637]; HSPA4 (BioGRID) [PMID 35831314]; HSPA7 (BioGRID) [PMID 32687490]; HSPA8 (BioGRID) [PMID 32687490, 35831314]; HSPH1 (BioGRID) [PMID 35831314]; HTT (IntAct/BioGRID) [PMID 25959826]; HUS1B (IntAct) [PMID 25036637]; HUWE1 (IntAct/BioGRID) [PMID 19214193, 25147182]; IDH3A (BioGRID) [PMID 26344197]; IFI16 (BioGRID) [PMID 31665637]; IFRD2 (IntAct) [PMID 25036637]; IKBKE (IntAct) [PMID 17353931].
PSMD2 interacts with IPO9 (BioGRID) [PMID 26344197]; ISCA1 (BioGRID) [PMID 33961781]; ISG15 (BioGRID) [PMID 34599178]; ITGA4 (BioGRID) [PMID 22623428]; ITPR1 (BioGRID) [PMID 17502376]; JKAMP (BioGRID) [PMID 19269966]; JUN (IntAct) [PMID 25609649]; KEAP1 (BioGRID) [PMID 30126895]; KIF14 (BioGRID) [PMID 31586073]; KIF23 (BioGRID) [PMID 31586073]; KIF5B (BioGRID) [PMID 35831314]; KLC1 (BioGRID) [PMID 35831314]; KLF16 (IntAct/BioGRID) [PMID 35140242]; KLF8 (IntAct/BioGRID) [PMID 35140242]; KLHDC4 (BioGRID) [PMID 35831314]; KRAS (BioGRID) [PMID 27684187]; L1TD1 (IntAct) [PMID 25702638]; L3MBTL1 (IntAct/BioGRID) [PMID 27705803]; LARP7 (BioGRID) [PMID 29845934, 35831314]; LGALS9 (BioGRID) [PMID 31995728]; LINC01554 (BioGRID) [PMID 30809309]; LMBR1L (BioGRID) [PMID 31073040]; LOXL2 (BioGRID) [PMID 31409639]; LRIF1 (BioGRID/HPRD) [PMID 16169070]; LRPPRC (BioGRID) [PMID 35831314].
PSMD2 interacts with LRRK2 (IntAct) [PMID 24725412, 31046837]; MAP1B (BioGRID) [PMID 35777956]; MAP3K13 (BioGRID) [PMID 31186535]; MAP4 (BioGRID) [PMID 35831314]; MAPK6 (IntAct/BioGRID) [PMID 26972000]; MAPK8 (IntAct/BioGRID) [PMID 26496610]; MAPT (IntAct/BioGRID) [PMID 26269332, 32357304, 32812023, 35063084]; MBD2 (BioGRID) [PMID 35831314]; MC1R (IntAct) [PMID 25036637]; MCC (IntAct/BioGRID) [PMID 17353931]; MCM2 (BioGRID) [PMID 25963833]; MCM5 (IntAct) [PMID 25036637]; MCM7 (BioGRID) [PMID 26344197]; MDM2 (BioGRID) [PMID 18086887, 20479273]; MDM4 (BioGRID) [PMID 18086887]; MEPCE (BioGRID) [PMID 29845934]; MFN2 (BioGRID) [PMID 32877691]; MID1 (BioGRID) [PMID 26748699]; MID2 (BioGRID) [PMID 26748699]; MIDN (BioGRID) [PMID 33961781]; MLF1 (IntAct) [PMID 25036637]; MLF2 (IntAct) [PMID 25036637]; MOS (IntAct) [PMID 25036637]; MOSPD2 (IntAct) [PMID 29858488]; MOV10 (BioGRID) [PMID 22658674].
PSMD2 interacts with MSH6 (HPRD) [PMID 16990800]; MTCH1 (BioGRID) [PMID 26344197]; MTNR1A (IntAct/BioGRID) [PMID 26514267]; MTREX (BioGRID) [PMID 35831314]; MYC (IntAct/BioGRID) [PMID 17314511, 21150319, 29467282, 36424410]; MYH9 (BioGRID) [PMID 35831314]; NANOG (BioGRID) [PMID 26687479]; NAP1L1 (HPRD) [PMID 16990800]; NBN (BioGRID) [PMID 30179224]; NBR1 (BioGRID) [PMID 33545068]; NCBP2 (IntAct) [PMID 32960270]; NCF1 (IntAct/BioGRID) [PMID 30833792]; NDRG1 (IntAct/BioGRID/HPRD) [PMID 17220478]; NEK2 (BioGRID) [PMID 29863498]; NEK6 (IntAct/BioGRID) [PMID 17353931]; NEK7 (IntAct) [PMID 32814053]; NEURL4 (BioGRID) [PMID 33961781]; NFKB1 (IntAct) [PMID 25609649]; NFX1 (BioGRID) [PMID 31059266]; NHLRC2 (BioGRID) [PMID 31594818]; NLRP12 (IntAct) [PMID 25036637]; NOD1 (IntAct) [PMID 25036637]; NOS2 (BioGRID) [PMID 23438482]; NQO1 (BioGRID) [PMID 31842909]; NR2C2 (BioGRID) [PMID 30463901].
PSMD2 interacts with NSFL1C (BioGRID) [PMID 18775313]; NTRK1 (BioGRID) [PMID 25921289]; NUB1 (BioGRID) [PMID 22434192]; NXF1 (BioGRID) [PMID 22658674]; OBSL1 (BioGRID) [PMID 24711643]; OFD1 (IntAct/BioGRID) [PMID 26638075]; P2RY6 (IntAct/BioGRID) [PMID 30833792]; PAAF1 (IntAct/BioGRID) [PMID 17353931, 19214193, 33961781, 35271311, 35831314]; PARP1 (BioGRID) [PMID 35013556]; PCK1 (BioGRID) [PMID 21726808]; PDCD4 (BioGRID) [PMID 35831314]; PDS5A (BioGRID) [PMID 31010829]; PELO (HPRD) [PMID 16990800]; PFKL (BioGRID) [PMID 26344197]; PIH1D1 (BioGRID) [PMID 28515276]; PINK1 (BioGRID) [PMID 21151955, 31300519]; PIPSL (BioGRID) [PMID 33961781]; PLEKHA4 (BioGRID) [PMID 31091453]; PML (BioGRID) [PMID 34795231]; POLR3A (BioGRID) [PMID 35271311]; POMP (BioGRID) [PMID 26344197]; POU5F1 (BioGRID) [PMID 26687479]; PPM1D (IntAct/BioGRID) [PMID 28330616]; PPM1G (IntAct/BioGRID) [PMID 28330616]; PPP2R1A (BioGRID) [PMID 35831314].
PSMD2 interacts with PPP2R2A (BioGRID) [PMID 35831314]; PPP6C (BioGRID) [PMID 27684187]; PRAME (IntAct) [PMID 25036637]; PRC1 (BioGRID) [PMID 31586073]; PRIM1 (BioGRID) [PMID 35831314]; PRKACA (IntAct) [PMID 32814053]; PRKAR2A (BioGRID) [PMID 35831314]; PRKN (IntAct/BioGRID) [PMID 20810900, 23503661, 25959826, 35256949, 35509820]; PRMT1 (BioGRID) [PMID 34619150, 34728620]; PRMT5 (BioGRID) [PMID 35831314]; PRNP (BioGRID) [PMID 28900035]; PRPF4 (BioGRID) [PMID 35831314]; PRPF6 (IntAct) [PMID 25036637]; PRPF8 (BioGRID) [PMID 28515276]; PSEN1 (IntAct/BioGRID) [PMID 25959826]; PSKH2 (IntAct) [PMID 25036637]; PSMA1 (IntAct/BioGRID) [PMID 19490896, 21733848, 22939629, 26344197, 29636472, 30479383 and 2 more]; PSMA2 (IntAct/BioGRID/HPRD) [PMID 16990800, 19193609, 22939629, 26344197, 29636472, 30479383 and 3 more]; PSMA3 (IntAct/BioGRID/HPRD) [PMID 16990800, 22939629, 26344197, 29636472, 30479383, 34831298 and 2 more]; PSMA4 (IntAct/BioGRID) [PMID 22939629, 26344197, 29636472, 30479383, 34831298, 35271311 and 1 more]; PSMA5 (IntAct/BioGRID/HPRD) [PMID 16990800, 22939629, 26344197, 29636472, 30479383, 34831298 and 2 more]; PSMA6 (IntAct/BioGRID/HPRD) [PMID 16990800, 22939629, 26344197, 29636472, 30479383, 35271311 and 1 more]; PSMA7 (IntAct/BioGRID/HPRD) [PMID 16990800, 19214193, 22939629, 26344197, 29636472, 30479383 and 3 more]; PSMA8 (BioGRID) [PMID 22939629, 26344197]; PSMB1 (IntAct/BioGRID/HPRD) [PMID 16990800, 22939629, 26344197, 29636472, 30479383, 35271311 and 1 more].
PSMD2 interacts with PSMB2 (IntAct/BioGRID) [PMID 22939629, 26344197, 29636472, 30479383, 35271311, 35831314]; PSMB3 (IntAct/BioGRID) [PMID 22939629, 26344197, 28514442, 29636472, 30479383, 35271311 and 1 more]; PSMB4 (IntAct/BioGRID) [PMID 22939629, 26344197, 28539385, 29636472, 30479383, 35271311 and 1 more]; PSMB5 (IntAct/BioGRID) [PMID 22939629, 26344197, 29636472, 30479383, 35205670, 35271311 and 1 more]; PSMB6 (IntAct/BioGRID) [PMID 22939629, 26344197, 29636472, 30479383, 35271311, 35831314]; PSMB7 (IntAct/BioGRID/HPRD) [PMID 16990800, 22939629, 26344197, 29636472, 30479383, 35271311 and 1 more]; PSMB8 (BioGRID) [PMID 26344197, 35831314]; PSMB9 (IntAct/BioGRID) [PMID 26186194, 28514442, 33961781]; PSMC1 (IntAct/BioGRID/HPRD) [PMID 10625621, 16189514, 16990800, 19060904, 19214193, 19490896 and 14 more]; PSMC2 (IntAct/BioGRID/HPRD) [PMID 10625621, 16990800, 19214193, 19490896, 20810900, 22275368 and 13 more]; PSMC3 (IntAct/BioGRID/HPRD) [PMID 16990800, 19214193, 19490896, 22275368, 22863883, 22939629 and 8 more]; PSMC4 (IntAct/BioGRID/HPRD) [PMID 16990800, 17353931, 19214193, 19490896, 22275368, 22863883 and 10 more]; PSMC5 (IntAct/BioGRID/HPRD) [PMID 16763564, 16990800, 17646385, 19214193, 19490896, 22275368 and 9 more]; PSMC6 (IntAct/BioGRID/HPRD) [PMID 16990800, 19490896, 22863883, 22939629, 26344197, 29636472 and 4 more]; PSMD1 (IntAct/BioGRID) [PMID 19214193, 19490896, 22863883, 22939629, 26344197, 27342858 and 6 more]; PSMD10 (IntAct/BioGRID) [PMID 17353931, 19214193, 22939629, 26344197, 33961781, 35271311 and 1 more]; PSMD11 (IntAct/BioGRID/HPRD) [PMID 16990800, 19214193, 22939629, 26344197, 27342858, 29581427 and 5 more]; PSMD12 (IntAct/BioGRID/HPRD) [PMID 16990800, 19214193, 22939629, 26344197, 27342858, 28514442 and 5 more]; PSMD13 (IntAct/BioGRID/HPRD) [PMID 16990800, 17353931, 22863883, 22939629, 26344197, 27342858 and 5 more]; PSMD14 (IntAct/BioGRID) [PMID 17323924, 19214193, 22863883, 22939629, 26344197, 26496610 and 11 more]; PSMD3 (IntAct/BioGRID) [PMID 19214193, 22939629, 25036637, 26344197, 27342858, 28292943 and 5 more]; PSMD4 (IntAct/BioGRID/HPRD) [PMID 16990800, 17646385, 22863883, 22939629, 24121268, 24256120 and 10 more]; PSMD5 (IntAct/BioGRID/HPRD) [PMID 10625621, 19214193, 19490896, 22939629, 26344197, 28514442 and 2 more]; PSMD6 (IntAct/BioGRID/HPRD) [PMID 16990800, 17353931, 19214193, 22863883, 22939629, 26344197 and 7 more]; PSMD7 (IntAct/BioGRID) [PMID 19214193, 19490896, 19615732, 22939629, 26186194, 26344197 and 7 more].
PSMD2 interacts with PSMD8 (IntAct/BioGRID) [PMID 22863883, 22939629, 26344197, 27342858, 29636472, 30479383 and 2 more]; PSMD9 (BioGRID) [PMID 26344197, 33961781, 35831314]; PSME1 (BioGRID) [PMID 35831314]; PSME2 (BioGRID) [PMID 22939629, 35831314]; PSME3 (BioGRID) [PMID 22939629]; PSME4 (BioGRID) [PMID 35271311]; PTCH1 (BioGRID) [PMID 26885983]; PTEN (BioGRID) [PMID 32249768]; PTGES3L-AARSD1 (IntAct) [PMID 25036637]; PTN (IntAct/BioGRID/HPRD) [PMID 16169070]; PTP4A1 (IntAct/BioGRID) [PMID 28330616]; PTPN2 (IntAct/BioGRID) [PMID 27880917, 28675297]; PTPN6 (IntAct/BioGRID) [PMID 28330616]; PTPRO (BioGRID) [PMID 28675297]; PURB (BioGRID) [PMID 35831314]; RAD21 (BioGRID) [PMID 22145905]; RAD23A (IntAct/BioGRID/HPRD) [PMID 16990800, 19013454, 26344197, 32814053]; RAD23B (BioGRID/HPRD) [PMID 16990800, 22939629, 26344197, 27114451, 28539385]; RAF1 (IntAct) [PMID 25036637]; RBBP7 (BioGRID) [PMID 35831314]; RC3H2 (BioGRID) [PMID 30209976]; RCL1 (HPRD) [PMID 16990800]; REC8 (IntAct) [PMID 25036637]; RECQL4 (BioGRID) [PMID 29229926]; RGPD5 (BioGRID) [PMID 33961781].
PSMD2 interacts with RGPD6 (BioGRID) [PMID 33961781]; RGPD8 (BioGRID) [PMID 33961781]; RGS11 (IntAct) [PMID 25036637]; RGS6 (IntAct) [PMID 25036637]; RIF1 (IntAct) [PMID 16169070]; RIGI (BioGRID) [PMID 32513696]; RITA1 (BioGRID) [PMID 35701858]; RMC1 (IntAct/BioGRID) [PMID 33144569]; RNF11 (BioGRID) [PMID 23751493]; RNF20 (IntAct) [PMID 19214193]; RNF4 (BioGRID) [PMID 29180619]; RNF43 (BioGRID) [PMID 35676246]; RNH1 (IntAct/BioGRID) [PMID 26496610, 35831314]; RPS12 (BioGRID) [PMID 22863883]; RPS21 (BioGRID) [PMID 22863883]; RPS27A (DIP/BioGRID) [PMID 26912900, 35271311]; RPTOR (BioGRID) [PMID 25940091]; RUVBL1 (BioGRID) [PMID 35831314]; S100A2 (BioGRID) [PMID 35831314]; SART1 (BioGRID) [PMID 35831314]; SDHA (IntAct/BioGRID) [PMID 29128334]; SEC24A (BioGRID) [PMID 22939629]; SEM1 (IntAct/BioGRID) [PMID 15610744, 16239144, 18775730, 27342858, 30479383, 35271311]; SENP3 (BioGRID) [PMID 26511642]; SERF2 (HPRD) [PMID 16990800].
PSMD2 interacts with SERPINH1 (IntAct) [PMID 32814053]; SFSWAP (BioGRID) [PMID 35831314]; SGTA (IntAct) [PMID 25036637]; SIM2 (IntAct) [PMID 25036637]; SIRT6 (IntAct/BioGRID) [PMID 25036637, 31842909]; SIRT7 (BioGRID) [PMID 22586326]; SLC16A11 (IntAct) [PMID 28666119]; SLC4A1AP (BioGRID) [PMID 35831314]; SMARCD2 (IntAct) [PMID 25036637]; SMC2 (BioGRID) [PMID 35831314]; SMC4 (BioGRID) [PMID 35831314]; SMURF1 (BioGRID) [PMID 23184937, 34662580]; SNAI1 (BioGRID) [PMID 29331416]; SNW1 (IntAct/BioGRID) [PMID 20467437]; SOD1 (IntAct/BioGRID) [PMID 29128334]; SOX2 (BioGRID) [PMID 34732716]; SPAG9 (BioGRID) [PMID 35831314]; SPG11 (IntAct); SPOP (BioGRID) [PMID 32905556]; SPRTN (BioGRID) [PMID 33567341]; SQSTM1 (BioGRID) [PMID 33545068, 35205670]; SRXN1 (BioGRID) [PMID 22939629]; SSH1 (BioGRID) [PMID 28675297]; STAG2 (BioGRID) [PMID 31010829]; STAU1 (BioGRID) [PMID 23125841, 30948266].
PSMD2 interacts with STEAP1 (IntAct/BioGRID) [PMID 27107012]; STIP1 (IntAct/BioGRID) [PMID 25036637, 33239621]; STUB1 (IntAct/BioGRID) [PMID 25036637, 32723828]; SUMO1 (BioGRID) [PMID 26344197]; SYN1 (IntAct/BioGRID) [PMID 26496610]; SYNCRIP (IntAct/BioGRID) [PMID 26496610]; SYVN1 (BioGRID) [PMID 21149444]; TAF6 (BioGRID) [PMID 35831314]; TARDBP (IntAct) [PMID 32814053]; TBC1D3B (BioGRID) [PMID 32296183]; TBC1D3C (BioGRID) [PMID 32296183]; TBC1D3G (IntAct/BioGRID) [PMID 32296183]; TENT4B (BioGRID) [PMID 26496610]; TET3 (IntAct) [PMID 25036637]; TGFBR2 (IntAct) [PMID 32814053]; TGM2 (BioGRID) [PMID 35831314]; TGOLN2 (BioGRID) [PMID 35696571]; TIFAB (IntAct) [PMID 32101751]; TIPARP (BioGRID) [PMID 35439318]; TLR7 (IntAct) [PMID 25036637]; TMEM31 (BioGRID) [PMID 33961781]; TMEM41B (BioGRID) [PMID 30352685]; TMEM67 (IntAct/BioGRID) [PMID 26638075]; TMPO (BioGRID) [PMID 28902428]; TNFRSF1A (BioGRID/HPRD) [PMID 7601280, 9126987].
PSMD2 interacts with TOMM70 (IntAct) [PMID 36217030]; TP53 (IntAct/BioGRID) [PMID 22653443, 32807901]; TP53BP1 (IntAct/BioGRID) [PMID 29656893]; TP63 (IntAct/BioGRID) [PMID 20085233]; TPM1 (BioGRID) [PMID 35831314]; TPM3 (BioGRID) [PMID 35831314]; TPM4 (BioGRID) [PMID 22939629]; TRAF6 (IntAct) [PMID 14743216, 17353931]; TRIM11 (BioGRID) [PMID 29581427]; TRIM25 (BioGRID) [PMID 29117863]; TRIM33 (BioGRID) [PMID 36261009]; TRIM67 (BioGRID) [PMID 36215168]; TSSK6 (IntAct) [PMID 25036637]; TUBB1 (IntAct) [PMID 25036637]; TUBB4A (IntAct) [PMID 25036637]; TXNL1 (BioGRID) [PMID 22863883]; U2AF2 (BioGRID) [PMID 26641092, 35831314]; UBA5 (IntAct/BioGRID) [PMID 20562859]; UBA52 (DIP) [PMID 26912900]; UBB (IntAct/DIP) [PMID 26912900, 30479383]; UBC (IntAct/DIP/BioGRID) [PMID 26912900, 28190767, 30664872, 33141564]; UBE2L3 (BioGRID) [PMID 22939629]; UBE2M (BioGRID) [PMID 28581483]; UBE2O (BioGRID) [PMID 36273042]; UBE3A (BioGRID) [PMID 22645313, 28559284, 29426014, 30257870].
PSMD2 interacts with UBE3C (BioGRID/HPRD) [PMID 11278995, 12692129, 24158444, 35271311]; UBLCP1 (IntAct/BioGRID/HPRD) [PMID 16189514, 23667555, 25416956, 27880917, 28292943, 28539385 and 2 more]; UBQLN1 (BioGRID) [PMID 22939629, 27114451]; UBQLN2 (IntAct/BioGRID) [PMID 27114451, 30442662, 32296183, 33277362]; UBQLN4 (BioGRID) [PMID 18079109, 24256120]; UBXN6 (BioGRID) [PMID 18656546]; UBXN7 (BioGRID) [PMID 18775313]; UCHL5 (IntAct/BioGRID) [PMID 16990800, 18922472, 19490896, 19615732, 22863883, 22939629 and 5 more]; UFD1 (BioGRID/HPRD) [PMID 18544348, 21571647]; UFL1 (BioGRID) [PMID 32807901]; UNC119 (IntAct/BioGRID/HPRD) [PMID 16169070]; URI1 (IntAct) [PMID 25036637]; USP14 (IntAct/BioGRID) [PMID 19615732, 24951540, 28539385, 29581427, 29777785, 30425250 and 3 more]; USP15 (BioGRID) [PMID 28276505]; USP19 (IntAct) [PMID 25036637]; USP7 (BioGRID) [PMID 34619150]; USP9Y (IntAct) [PMID 19214193]; VAV1 (IntAct/BioGRID) [PMID 31980649]; VCAM1 (IntAct/BioGRID) [PMID 19738201, 22623428]; VCP (BioGRID) [PMID 35271311, 35831314]; VHL (BioGRID) [PMID 27196060]; VIRMA (BioGRID) [PMID 29507755]; VPS9D1 (IntAct/BioGRID) [PMID 32296183]; VTA1 (BioGRID) [PMID 35831314]; WDR5 (BioGRID) [PMID 33022573].
PSMD2 interacts with WRAP73 (IntAct/BioGRID) [PMID 17353931]; YAP1 (BioGRID) [PMID 25796446, 27684187]; YWHAH (BioGRID) [PMID 35831314]; YWHAZ (IntAct) [PMID 15161933]; ZBTB1 (BioGRID) [PMID 24657165]; ZBTB16 (IntAct/BioGRID/HPRD) [PMID 16169070]; ZBTB39 (IntAct/BioGRID) [PMID 32296183]; ZFAND2A (BioGRID) [PMID 33961781]; ZFAND2B (BioGRID) [PMID 33961781]; ZNF598 (BioGRID) [PMID 28685749]; ZNF746 (BioGRID) [PMID 25315684]; ZRANB1 (BioGRID) [PMID 35944360]; ZSWIM7 (IntAct) [PMID 31665741].
PSMD2 is in a complex with ADRM1 (IntAct) [PMID 14681455, 19489727, 29636472]; PSMA1 (IntAct/CORUM) [PMID 11676531, 14681455, 19489727, 29636472]; PSMA2 (IntAct/CORUM) [PMID 11676531, 14681455, 19489727, 29636472]; PSMA3 (IntAct/CORUM) [PMID 11676531, 14681455, 19489727, 29636472]; PSMA4 (IntAct/CORUM) [PMID 11676531, 14681455, 19489727, 29636472]; PSMA5 (IntAct/CORUM) [PMID 11676531, 14681455, 19489727, 29636472]; PSMA6 (IntAct/CORUM) [PMID 11676531, 14681455, 19489727, 29636472]; PSMA7 (IntAct/CORUM) [PMID 11676531, 14681455, 19489727, 29636472]; PSMB1 (IntAct/CORUM) [PMID 11676531, 14681455, 19489727, 29636472]; PSMB2 (IntAct/CORUM) [PMID 11676531, 14681455, 19489727, 29636472]; PSMB3 (IntAct/CORUM) [PMID 11676531, 14681455, 19489727, 29636472]; PSMB4 (IntAct/CORUM) [PMID 11676531, 14681455, 19489727, 29636472]; PSMB5 (IntAct/CORUM) [PMID 11676531, 14681455, 19489727, 29636472]; PSMB6 (IntAct/CORUM) [PMID 11676531, 14681455, 19489727, 29636472]; PSMB7 (IntAct/CORUM) [PMID 11676531, 14681455, 19489727, 29636472]; PSMC1 (IntAct/CORUM) [PMID 9148964, 11676531, 14681455, 19489727, 29636472]; PSMC2 (IntAct/CORUM) [PMID 9148964, 11676531, 14681455, 19489727, 29636472]; PSMC3 (IntAct/CORUM) [PMID 9148964, 11676531, 14681455, 19489727, 29636472]; PSMC4 (IntAct/CORUM) [PMID 9148964, 11676531, 14681455, 19489727, 29636472]; PSMC5 (IntAct/CORUM) [PMID 9148964, 11676531, 14681455, 19489727, 29636472]; PSMC6 (IntAct/CORUM) [PMID 9148964, 11676531, 14681455, 19489727, 29636472]; PSMD1 (IntAct/CORUM) [PMID 9148964, 11676531, 14681455, 19489727, 29636472]; PSMD10 (CORUM) [PMID 9148964, 11676531]; PSMD11 (IntAct/CORUM) [PMID 9148964, 11676531, 14681455, 19489727, 29636472]; PSMD12 (IntAct/CORUM) [PMID 9148964, 11676531, 14681455, 19489727, 29636472].
PSMD2 is in a complex with PSMD13 (IntAct/CORUM) [PMID 9148964, 11676531, 14681455, 19489727, 29636472]; PSMD14 (IntAct/CORUM) [PMID 9148964, 11676531, 14681455, 19489727, 29636472]; PSMD3 (IntAct/CORUM) [PMID 9148964, 11676531, 14681455, 19489727, 29636472]; PSMD4 (IntAct/CORUM) [PMID 9148964, 11676531, 14681455, 19489727, 29636472]; PSMD5 (CORUM) [PMID 9148964, 11676531]; PSMD6 (IntAct/CORUM) [PMID 9148964, 11676531, 14681455, 19489727, 29636472]; PSMD7 (IntAct/CORUM) [PMID 9148964, 11676531, 14681455, 19489727, 29636472]; PSMD8 (IntAct/CORUM) [PMID 9148964, 11676531, 14681455, 19489727, 29636472]; PSMD9 (CORUM) [PMID 9148964, 11676531]; PSME1 (CORUM) [PMID 11676531]; PSME2 (CORUM) [PMID 11676531]; SEM1 (IntAct) [PMID 14681455, 19489727, 29636472].